# L-citrulline biosynthetic process

Organism: Danio rerio
Source: Gene Ontology annotations
Aspect: biological process
Evidence codes: IBA biological aspect of ancestor

The chemical reactions and pathways resulting in the formation of L-citrulline, N5-carbamoyl-L-ornithine, an alpha amino acid not found in proteins.

Genes annotated directly (1):
- otc (ornithine transcarbamylase): involved in, IBA

Identifier: GO:0019240
Synonyms: citrulline anabolism; citrulline biosynthesis; citrulline formation; citrulline synthesis
Parent terms: is a amino acid biosynthetic process; is a non-proteinogenic amino acid biosynthetic process
